Mitochondrial RNA Degradation
Homo sapiens, Enrichr library Reactome Pathways 2024

Set type: genes taking part in a curated pathway
Resource: https://reactome.org/download-data

Genes (25):
- FASTK (Fas activated serine/threonine kinase)
- FASTKD2 (FASTK mitochondrial RNA regulator 2)
- FASTKD4 (FASTK mitochondrial RNA regulator 4)
- FASTKD5 (FASTK mitochondrial RNA regulator 5)
- GRSF1 (G-rich RNA sequence binding factor 1)
- LRPPRC (leucine rich pentatricopeptide repeat containing)
- MT-ATP6 (mitochondrially encoded ATP synthase 6)
- MT-ATP8 (mitochondrially encoded ATP synthase 8)
- MT-CO1 (mitochondrially encoded cytochrome c oxidase I)
- MT-CO2 (mitochondrially encoded cytochrome c oxidase II)
- MT-CO3 (mitochondrially encoded cytochrome c oxidase III)
- MT-CYB (mitochondrially encoded cytochrome b)
- MT-ND1 (mitochondrially encoded NADH dehydrogenase 1)
- MT-ND2 (mitochondrially encoded NADH dehydrogenase 2)
- MT-ND3 (mitochondrially encoded NADH dehydrogenase 3)
- MT-ND4 (mitochondrially encoded NADH dehydrogenase 4)
- MT-ND4L (mitochondrially encoded NADH 4L dehydrogenase)
- MT-ND5 (mitochondrially encoded NADH dehydrogenase 5)
- MT-ND6 (mitochondrially encoded NADH dehydrogenase 6)
- MT-RNR1 (mitochondrially encoded 12S RNA)
- MT-RNR2 (mitochondrially encoded 16S RNA)
- PNPT1 (polyribonucleotide nucleotidyltransferase 1)
- REXO2 (RNA exonuclease 2)
- SLIRP (SRA stem-loop interacting RNA binding protein)
- SUPV3L1 (Suv3 like RNA helicase)
